Organism: Homo sapiens
Source: DIANA-TarBase v9

Targets supported by PAR-CLIP (90):
ADD3, AMMECR1L, ANAPC16, ARHGAP35, ARMCX2, ASPM, ATP1B1, ATRX, ATXN7-1, AVL9, BTN3A2, CAND1, CCNL1, CCT7, CDC42, CEPT1, CNEP1R1, CNOT1, CREBL2, CSNK1G1, DSTYK, DUSP16, EDRF1, EIF3B, EIF3I,
ELAPOR2, EPDR1, ERBIN, FZD7, GNA13, GOLPH3L, HDAC6, HYCC2, IGF2BP2, JARID2, JMJD1C, KDM6A, KMT2E, LRRC1, LRRC2, MACF1, MAP3K5, MAP4, MINDY2, MRPS31, MTMR9, MTUS1, NBR1, NFIA, NR3C1,
NSD3, OXR1, PANK3, PARD6B, PCBP2, PDIK1L, PEAK1, PIKFYVE, PLEC, PLEKHB2, PPP1CC, PPP1R12A, PROSER1, PRPF40A, PTEN, RAB30, RACGAP1, RGMA, RNF123, SOCS6, SRSF4, TAF15, TATDN1, TET2, TGIF1,
TJAP1, TNRC6A, TOMM20, TOP2B, USF3, USP46, VEZF1, WDR26, WDR81, XPO1, ZBTB38, ZBTB41, ZFR, ZNF532, ZNF622

microRNA: hsa-miR-514a-3p
